Transcription factor: ZNF543 (zinc finger protein 543)
Species: Homo sapiens
Database: ChEA3 tissue library, brain
Content: genes co-expressed with the factor in samples of this tissue

Co-expressed genes (300):
ALPK1 PTBP2 RP11-52B19.1 OR1L6 HTN1 EIF4E CSNK1A1 KCNE4 ZNF286A LDHAL6CP HTN3 TMEM182 CFAP69 ANP32E LINC02898 ARID2 PARP15 OLA1P3 IYD PDE6A MIER1 TEX35 AKR1B15 MMS22L CYSLTR1
RP11-749H20.3 C4BPB CTD-2554C21.2 RDH16 PHIP C4orf36 TRAPPC3L SYNE2 TPH2 PPP6R3 NXNL2 AKAP13 TIGD1 STON2 SPATA6L CXADR STRN3 PCDHA4 TRA2A TOGARAM2 LCLAT1 RP11-153M7.3 ACSM2A ACSM2B TMEM212
RPL9P32 ZNF292 KLRD1 ANKRD10 RP4-635E18.9 SLFN12L AMD1P4 AL023806.1 GADL1 RP11-307A17.2 UGT2A1 TNRC6B ADH4 TCAF2 ARHGAP15 AC008072.1 NIBAN3 NUP107 TMEM33 RGPD5 RO60 KLHL28 THUMPD1 ZC3H11D SLC25A16
HELB RP11-455G16.1 TOB1 TPRXL KANSL1L RP11-113D6.10 KYNU POTEC ZNF518A TLK1 AP002962.1 UGT1A1 FCRL2 DCDC1 TMEM41B SERPINA10 GPR137C FNIP1 RP5-1000K24.2 RP11-357G3.2 ANKLE1 GSTO2 BAZ2B HSD17B2 DCUN1D4
CHD9 CCL28 VPS13B ZNF284 ZNF638 RP11-124L9.2 BAG4 CAPZA1 AC021876.4 ASB3 NUGGC MCTP2 ETNK1 SRGAP2B ZNF154 RP11-526A4.1 PPP1CB SLC5A1 HBP1 MRPL42 WNK3 OCLN TPTEP1 RP3-449O17.1 TNFRSF9
EYA3 CFLAR CTCFL GALR1 SKIL SET TOR1AIP2 CCDC169 CTC-412M14.5 RP1-76C18.1 DELEC1 TSC22D2 INTS6 ZNF774 WDPCP TMEM236 ALG10B SLC22A25 KCNK6 FBXO48 VNN3P SUCLG2P4 TMPRSS11B FBXL20 ASTN2
FRK MAP1B TECRL GSG1 CCDC66 RASEF IKZF3 RAD52 DMRTA2 REXO1L1P MYLK3 RP11-568K15.1 CA5B CASP2 G6PC1 F2RL3 PRRG4 MTO1 GLYATL1 EYS TCF23 PAFAH1B2 PPIP5K2 PCMTD1 SFT2D2
MARCHF6 NPAP1 PBOV1 SH2D3A KLF8 PCDHA9 ORC4 SMC3 TBL1XR1 PUS7L ADAM32 FCN1 ATP10B NUP43 FSIP2 ERVW-1 MDM4 ATRX ZNF562 NPIPA7 SSBP2 PDK1 HTRA4 RP11-286N22.8 CHP1
SHISAL2A MORC4 TMEM154 PAN3 FER1L5 RP11-10O17.1 WTAP CCDC125 THOC2 TGFBR1 KLRK1 BNIP3L FAM241A PATE4 UGGT2 XAF1 FMO5 INTU CKS2 SREK1 RP11-572P18.1 KIR3DX1 AL365202.1 BROX XRRA1
SAR1A COX18 EFCAB6 CCDC122 MCOLN2 SMAD2 CBR4 MCOLN3 CNGB1 LDHC AEBP2 EPPIN N4BP2 ARID4B KMT2E SHPRH ANKS4B EEF1A1P6 CTD-2026D20.3 MX2 FAM171B ZFP82 SLCO5A1 SULT1B1 CCDC90B
CNOT9 ZSCAN30 MIPOL1 SHISA9 CLN5 EFCAB5 EFCAB3 GLB1L3 MAPK1IP1L FCRL5 AGO3 BNIP3P17 GGT6 PPP1R12A IGDCC4 BNIPL ZNF471 ADGRE2 ZNF716 APOL4 LINS1 ZDHHC15 PTPN7 NECTIN4 AICDA
CHP2 RP11-484L7.2 CPN2 ZNF22 ZNF675 BCLAF1 DAAM1 SACK1F RP11-226E21.4 SBNO1 RP11-453N18.1 ZBTB44 BARD1 ARID1B MIR1915HG SLC14A2 POU2AF1 FOXG1 WFDC11 ZFP42 UBA6 INSL6 PCDHB13 ZNF121 DSG3
